Organism: Homo sapiens
Source: Enrichr library COMPARTMENTS Curated 2025
Set type: proteins located in a subcellular compartment
Resource: https://compartments.jensenlab.org/Search

Genes (9):
- CBLL1 (Cbl proto-oncogene like 1)
- METTL14 (methyltransferase 14, N6-adenosine-methyltransferase non-catalytic subunit)
- METTL3 (methyltransferase 3, N6-adenosine-methyltransferase complex catalytic subunit)
- METTL4 (methyltransferase 4, N6-adenosine)
- RBM15 (RNA binding motif protein 15)
- RBM15B (RNA binding motif protein 15B)
- VIRMA (vir like m6A methyltransferase associated)
- WTAP (WT1 associated protein)
- ZC3H13 (zinc finger CCCH-type containing 13)

Set: RNA N6-METHYLADENOSINE METHYLTRANSFERASE COMPLEX
